Set: lipid homeostasis (GO:0055088)
Species: Saccharomyces cerevisiae
Database: YeastEnrichr library GO Biological Process 2018
Set type: genes annotated to a Gene Ontology biological process

Genes (23):
APQ12, VPS54, SPF1, OSH6, ORM2, POX1, CLD1, BRL1, FUN14, GEM1, CQD2, ORM1, LDH1, LPL1, VPS53, VPS52, PDR18, CRG1, ECM18, VPS51, ICT1, BRR6, MCP1
